Curated Gene Ontology annotations of one organism
Evidence codes: IPI physical interaction

protein binding (molecular function, GO:0005515)
- prtP (Peptidase S8/S53 domain-containing protein): enables, IPI with UniProtKB:B8YNY4 PMID:20435733
- prcB (PrcB C-terminal domain-containing protein): enables, IPI with UniProtKB:Q8VLY7 PMID:20435733

Organism: Treponema denticola
